PMC7716795 F1
Homo sapiens, Enrichr library PFOCR Pathways 2023

Study: PMC7716795
Set type: genes read from a pathway figure of a published paper
Resource: https://pfocr.wikipathways.org/

Genes (37):
TBK1, TAB1, TAB2, STAT1, STAT2, IRF7, IRF9, IFNGR1, SPPL2A, JAK1, MYD88, IRAK2, TLR6, JAK2, TIRAP, RIPK1, RFX5, TAP2, MAVS, TLR3, RIPK3, TLR2, RFXANK, IRAK1, CD4,
TRAF6, TYK2, IFNAR2, CIITA, TAP1, TLR1, IFNAR1, RFXAP, TLR4, IRF3, MAK, TRIM25
